Charcot-Marie-Tooth disease type 4E ORPHA:99951
Homo sapiens, Enrichr library Orphanet Augmented 2021

Set type: genes associated with a disease
Resource: http://www.orphadata.org/

Genes (101):
- MAP3K8 (mitogen-activated protein kinase kinase kinase 8)
- FOS (Fos proto-oncogene, AP-1 transcription factor subunit)
- SOCS3 (suppressor of cytokine signaling 3)
- ZFP36 (ZFP36 zinc finger CCCH-type)
- CCL8 (C-C motif chemokine ligand 8)
- TNFRSF4 (TNF receptor superfamily member 4)
- GADD45B (growth arrest and DNA damage inducible beta)
- SAMSN1 (SAM domain, SH3 domain and nuclear localization signals 1)
- IL2RA (interleukin 2 receptor subunit alpha)
- CD69 (CD69 molecule)
- BCL2A1 (BCL2 related protein A1)
- IL10RA (interleukin 10 receptor subunit alpha)
- PPP1R15A (protein phosphatase 1 regulatory subunit 15A)
- CYTIP (cytohesin 1 interacting protein)
- IL4I1 (interleukin 4 induced 1)
- TAGAP (T cell activation RhoGTPase activating protein)
- CD53 (CD53 molecule)
- RELB (RELB proto-oncogene, NF-kB subunit)
- CCR1 (C-C motif chemokine receptor 1)
- NFKB1 (nuclear factor kappa B subunit 1)
- IRF4 (interferon regulatory factor 4)
- KLF6 (KLF transcription factor 6)
- LY96 (lymphocyte antigen 96)
- CD48 (CD48 molecule)
- ARID5A (AT-rich interaction domain 5A)
- CCL22 (C-C motif chemokine ligand 22)
- CYTH4 (cytohesin 4)
- NR4A3 (nuclear receptor subfamily 4 group A member 3)
- TNFAIP3 (TNF alpha induced protein 3)
- SASH3 (SAM and SH3 domain containing 3)
- DCSTAMP (dendrocyte expressed seven transmembrane protein)
- JUNB (JunB proto-oncogene, AP-1 transcription factor subunit)
- TNF (tumor necrosis factor)
- ACP5 (acid phosphatase 5, tartrate resistant)
- ASTL (astacin like metalloendopeptidase)
- TNFSF8 (TNF superfamily member 8)
- CLECL1 (C-type lectin like 1)
- LAPTM5 (lysosomal protein transmembrane 5)
- NR4A2 (nuclear receptor subfamily 4 group A member 2)
- PIK3R5 (phosphoinositide-3-kinase regulatory subunit 5)
- IRF8 (interferon regulatory factor 8)
- ADAMDEC1 (ADAM like decysin 1)
- PLK3 (polo like kinase 3)
- SLC15A3 (solute carrier family 15 member 3)
- STX11 (syntaxin 11)
- CXCL8 (C-X-C motif chemokine ligand 8)
- CD74 (CD74 molecule)
- EGR2 (early growth response 2)
- DUSP2 (dual specificity phosphatase 2)
- CCL4 (C-C motif chemokine ligand 4)
- LCP2 (lymphocyte cytosolic protein 2)
- RGS1 (regulator of G protein signaling 1)
- PDCD1 (programmed cell death 1)
- TNFRSF1B (TNF receptor superfamily member 1B)
- MSC (musculin)
- CXCL10 (C-X-C motif chemokine ligand 10)
- FPR3 (formyl peptide receptor 3)
- SLAMF7 (SLAM family member 7)
- EGR1 (early growth response 1)
- CCL7 (C-C motif chemokine ligand 7)
- CCL18 (C-C motif chemokine ligand 18)
- CD80 (CD80 molecule)
- SLAMF1 (signaling lymphocytic activation molecule family member 1)
- CCL4L2 (C-C motif chemokine ligand 4 like 2)
- CCL3L3 (C-C motif chemokine ligand 3 like 3)
- GPR183 (G protein-coupled receptor 183)
- BTG2 (BTG anti-proliferation factor 2)
- SUSD6 (sushi domain containing 6)
- PLEK (pleckstrin)
- CCL3L1 (C-C motif chemokine ligand 3 like 1)
- IL10 (interleukin 10)
- NFKBIA (NFKB inhibitor alpha)
- SLAMF8 (SLAM family member 8)
- CD83 (CD83 molecule)
- PARVG (parvin gamma)
- CSRNP1 (cysteine and serine rich nuclear protein 1)
- FGR (FGR proto-oncogene, Src family tyrosine kinase)
- HAVCR2 (hepatitis A virus cellular receptor 2)
- EGR3 (early growth response 3)
- ATF3 (activating transcription factor 3)
- CD52 (CD52 molecule)
- ARHGAP31 (Rho GTPase activating protein 31)
- NR4A1 (nuclear receptor subfamily 4 group A member 1)
- GPR84 (G protein-coupled receptor 84)
- OSM (oncostatin M)
- ICAM1 (intercellular adhesion molecule 1)
- NFKBID (NFKB inhibitor delta)
- LGALS9 (galectin 9)
- FOSB (FosB proto-oncogene, AP-1 transcription factor subunit)
- TRAF1 (TNF receptor associated factor 1)
- LPXN (leupaxin)
- C3AR1 (complement C3a receptor 1)
- CD86 (CD86 molecule)
- CD84 (CD84 molecule)
- CCR5 (C-C motif chemokine receptor 5)
- CCL3 (C-C motif chemokine ligand 3)
- CXCL9 (C-X-C motif chemokine ligand 9)
- PRDM1 (PR/SET domain 1)
- GPR65 (G protein-coupled receptor 65)
- NFKBIZ (NFKB inhibitor zeta)
- LSP1 (lymphocyte specific protein 1)
